# JUN (part 3 of 4)

Organism: Homo sapiens
Source: Harmonizome dataset ENCODE Transcription Factor Targets
Set type: transcription factor
Association: target gene-transcription factor associations by binding of transcription factor near transcription start site of gene
Measurement: transcription factor DNA-binding by ChIP-seq

jun proto-oncogene. This gene is the putative transforming gene of avian sarcoma virus 17. It encodes a protein which is highly similar to the viral protein, and which interacts directly with specific target DNA sequences to regulate gene expression. This gene is intronless and is mapped to 1p32-p31, a chromosomal region involved in both translocations and deletions in human malignancies. [provided by RefSeq, Jul 2008] (NCBI Entrez Gene Database, 3725)

Genes, continued:
MIR4258, MIR4262, MIR4263, MIR4273, MIR4276, MIR4281, MIR4282, MIR4289, MIR4295, MIR4301, MIR4303, MIR4322, MIR4323, MIR4420, MIR4422, MIR4423, MIR4426, MIR4434, MIR4437, MIR4439, MIR4442, MIR4449, MIR4453, MIR4453HG, MIR4458,
MIR4461, MIR4462, MIR4469, MIR4470, MIR4471, MIR4472-1, MIR4472-2, MIR4479, MIR4482, MIR4483, MIR4488, MIR4492, MIR4505, MIR4510, MIR4515, MIR451A, MIR451B, MIR4521, MIR4522, MIR4523, MIR4530, MIR4531, MIR4633, MIR4645, MIR4646,
MIR4647, MIR4648, MIR4651, MIR4658, MIR4659A, MIR4659B, MIR4661, MIR4663, MIR4664, MIR4665, MIR4667, MIR4668, MIR4671, MIR4672, MIR4674, MIR4678, MIR4687, MIR4690, MIR4707, MIR4710, MIR4713, MIR4714, MIR4715, MIR4716, MIR4720,
MIR4727, MIR4729, MIR4732, MIR4733, MIR4734, MIR4738, MIR4740, MIR4748, MIR4750, MIR4754, MIR4756, MIR4757, MIR4766, MIR4774, MIR4779, MIR4783, MIR4784, MIR4787, MIR4795, MIR4796, MIR4797, MIR484, MIR486-1, MIR491, MIR496,
MIR502, MIR541, MIR548AD, MIR548F1, MIR548G, MIR548H2, MIR548W, MIR549A, MIR550A1, MIR550B1, MIR554, MIR556, MIR557, MIR561, MIR563, MIR564, MIR583, MIR591, MIR611, MIR614, MIR615, MIR620, MIR623, MIR632, MIR636,
MIR648, MIR651, MIR654, MIR659, MIR661, MIR663A, MIR663B, MIR7-2, MIR7-3, MIR7-3HG, MIR718, MIR759, MIR760, MIR762, MIR769, MIR770, MIR9-1, MIR9-2, MIR9-2HG, MIR9-3, MIR922, MIR92A1, MIR92B, MIR935, MIR936,
MIR942, MIR96, MIRLET7A1, MIRLET7F1, MIRLET7I, MIS12, MIS18A, MIS18BP1, MIX23, MKKS, MKLN1, MKNK2, MKRN1, MKRN2, MKRN3, MKX, MLEC, MLF1, MLF2, MLH1, MLLT1, MLLT10, MLLT10P1, MLLT6, MLX,
MLXIP, MMAA, MMAB, MMACHC, MMADHC, MMGT1, MMP10, MMP13, MMP14, MMP15, MMP19, MMP28, MMP7, MMRN2, MMS19, MMS22L, MMUT, MN1, MNAT1, MND1, MNS1, MNT, MNX1, MOB1B, MOB2,
MOB3A, MOB4, MOBP, MOCOS, MOGAT1, MOGS, MOK, MON1A, MON1B, MORC2, MORC3, MORF4L1, MORF4L2, MORN1, MORN2, MORN4, MOSPD1, MOSPD3, MPC2, MPG, MPHOSPH10, MPI, MPLKIP, MPND, MPP2,
MPP3, MPP4, MPV17, MPV17L, MPZL1, MPZL2, MPZL3, MRE11, MREG, MRFAP1, MRFAP1L1, MRGBP, MRGPRG, MRGPRG-AS1, MRI1, MRM1, MRM2, MRM3, MRNIP, MROH6, MROH8, MRPL1, MRPL10, MRPL11, MRPL12,
MRPL13, MRPL14, MRPL15, MRPL16, MRPL17, MRPL18, MRPL19, MRPL2, MRPL20, MRPL21, MRPL22, MRPL23, MRPL23-AS1, MRPL24, MRPL27, MRPL28, MRPL3, MRPL32, MRPL33, MRPL34, MRPL35, MRPL36, MRPL38, MRPL39, MRPL4,
MRPL40, MRPL41, MRPL42, MRPL43, MRPL44, MRPL45, MRPL45P2, MRPL46, MRPL47, MRPL48, MRPL49, MRPL50, MRPL51, MRPL54, MRPL55, MRPL57, MRPL58, MRPL9, MRPS10, MRPS11, MRPS14, MRPS15, MRPS16, MRPS17, MRPS18C,
MRPS2, MRPS22, MRPS23, MRPS24, MRPS26, MRPS27, MRPS28, MRPS30, MRPS31, MRPS33, MRPS34, MRPS35, MRPS5, MRPS7, MRRF, MRS2, MRTFA, MRTO4, MS4A1, MSANTD3, MSANTD4, MSH2, MSH3, MSH6, MSI2,
MSL1, MSL2, MSL3B, MSMO1, MSN, MSRB1, MSRB2, MST1, MST1P2, MSTO2P, MSX2, MT2A, MT3, MTARC1, MTBP, MTCH1, MTCH2, MTCL3, MTERF1, MTERF2, MTERF3, MTERF4, MTF1, MTF2, MTFP1,
MTFR1, MTFR2, MTG1, MTG2, MTHFD1L, MTHFD2, MTHFD2L, MTHFR, MTHFS, MTHFSD, MTIF2, MTM1, MTMR10, MTMR12, MTMR14, MTMR2, MTMR3, MTMR4, MTMR6, MTMR7, MTMR9, MTMR9LP, MTO1, MTOR, MTPN,
MTR, MTRES1, MTREX, MTRF1L, MTSS1, MTTP, MTURN, MTX1, MUC1, MUC12, MUC15, MUC20, MUL1, MUS81, MVD, MVK, MVP, MX1, MXD1, MXD3, MXI1, MXRA8, MYADM, MYB, MYBBP1A,
MYBL1, MYBL2, MYBPH, MYBPHL, MYC, MYCBP2, MYCT1, MYDGF, MYEF2, MYEOV, MYF6, MYG1, MYH10, MYH13, MYH16, MYH2, MYH7B, MYH9, MYL12A, MYL12B, MYL6, MYL6B, MYLIP, MYLK-AS1, MYLK2,
MYLK4, MYNN, MYO18A, MYO18B, MYO19, MYO1D, MYO6, MYO7A, MYO9B, MYOCD, MYORG, MYPOP, MYRF, MYRF-AS1, MYRIP, MZB1, MZF1, MZT1, MZT2A, MZT2B, N4BP1, N4BP2, N4BP3, NAA11, NAA15,
NAA16, NAA25, NAA35, NAA38, NAA40, NAA50, NAA60, NAA80, NAB2, NABP1, NACA, NACAD, NACC1, NADK, NADK2, NAE1, NAF1, NAGK, NAGLU, NAGPA, NAGS, NAIF1, NALCN, NAMPT, NANOS2,
NANS, NAP1L1, NAP1L4, NAPA, NAPEPLD, NAPG, NAPSA, NARF, NARS1, NARS2, NASP, NAT10, NAT14, NAT2, NAT9, NAV3, NAXE, NBAS, NBEAL1, NBEAL2, NBN, NBPF1, NBPF10, NBPF15, NBR1,
NBR2, NCAPD2, NCAPD3, NCAPG, NCAPG2, NCAPH2, NCBP1, NCBP2, NCBP3, NCDN, NCEH1, NCF1, NCK1, NCKAP1, NCKIPSD, NCLN, NCOA4, NCOA5, NCOA7, NCOR2, NCR1, NCR3LG1, NDC1, NDC80, NDE1,
NDEL1, NDFIP1, NDOR1, NDRG1, NDRG2, NDST2, NDUFA1, NDUFA10, NDUFA11, NDUFA13, NDUFA2, NDUFA5, NDUFA6, NDUFA7, NDUFA9, NDUFAB1, NDUFAF1, NDUFAF3, NDUFAF4, NDUFAF5, NDUFAF6, NDUFB1, NDUFB10, NDUFB11, NDUFB2,
NDUFB3, NDUFB5, NDUFB6, NDUFB7, NDUFB9, NDUFC1, NDUFC2, NDUFC2-KCTD14, NDUFS2, NDUFS3, NDUFS4, NDUFS5, NDUFS6, NDUFS7, NDUFS8, NDUFV1, NDUFV2, NDUFV3, NEAT1, NEB, NEBL, NECAB1, NECAP1, NECAP2, NECTIN1,
NECTIN2, NEDD1, NEDD4, NEDD8, NEDD8-MDP1, NEFH, NEFM, NEIL2, NEK1, NEK10, NEK2, NEK3, NEK4, NEK5, NEK6, NEK7, NEK8, NEK9, NELFA, NELFB, NELL2, NEMP1, NEMP2, NENF, NES,
NETO2, NEU1, NEU3, NEURL1, NEURL2, NEURL3, NEXN, NF1, NF2, NFAT5, NFATC2, NFATC2IP, NFATC3, NFE2, NFE2L1, NFE2L2, NFE2L3, NFIA, NFIC, NFKB1, NFKB2, NFKBIA, NFKBIB, NFKBID, NFKBIE,
NFKBIL1, NFKBIZ, NFRKB, NFX1, NFXL1, NFYB, NGDN, NGF, NGLY1, NGRN, NHERF1, NHLRC3, NHLRC4, NHP2, NHSL1-AS1, NIBAN1, NIBAN2, NICN1, NICOL1, NIF3L1, NIM1K, NINJ1, NIP7, NIPA2, NIPAL1,
NIPBL, NIPSNAP3A, NISCH, NKAIN1, NKAP, NKIRAS1, NKIRAS2, NKTR, NKX2-8, NKX3-2, NKX6-1, NLK, NLRC4, NLRC5, NLRP1, NLRP10, NLRP11, NLRP4, NLRP6, NLRX1, NMD3, NME1, NME1-NME2, NME2, NME3,
NME6, NME7, NME9, NMI, NMNAT1, NMNAT2, NMNAT3, NMRAL1, NMRAL2P, NMU, NMUR1, NNMT, NNT, NOA1, NOAZFP, NOB1, NOC2L, NOC3L, NOC4L, NOCT, NOD1, NOG, NOL10, NOL11, NOL12,
NOL3, NOL4, NOL4L, NOL7, NOL8, NOL9, NOLC1, NOM1, NONO, NOP10, NOP14, NOP14-AS1, NOP16, NOP2, NOP53, NOP56, NOP58, NOP9, NOS2, NOS3, NOSIP, NOTCH1, NOTCH2NLA, NOTCH3, NOTUM,
NOXA1, NPAS3, NPAS4, NPAT, NPC1, NPC2, NPDC1, NPFF, NPHP1, NPHP4, NPHS2, NPLOC4, NPM1, NPM3, NPPA-AS1, NPPB, NPPC, NPRL2, NPRL3, NPTN, NPY6RP, NQO1, NQO2, NR0B2, NR1D1,
NR1D2, NR1H2, NR1H3, NR1H4, NR2C1, NR2C2AP, NR2E1, NR2F6, NR4A1, NR4A2, NR4A3, NR6A1, NRARP, NRAS, NRBF2, NRBP1, NRDC, NRDE2, NRF1, NRG4, NRIP2, NRIP3, NRL, NRN1, NRSN2,
NRXN2, NSA2, NSD1, NSD2, NSD3, NSFL1C, NSL1, NSMCE2, NSMCE3, NSMF, NSRP1, NSUN2, NSUN4, NSUN5, NSUN6, NSUN7, NT5C, NT5C2, NT5DC2, NT5DC3, NTAN1, NTAQ1, NTHL1, NTMT2, NTN4,
NTRK1, NUAK1, NUBP2, NUBPL, NUCB2, NUCKS1, NUCLEOLIN, NUDCD1, NUDCD2, NUDCD3, NUDT1, NUDT13, NUDT15, NUDT16, NUDT16L1, NUDT17, NUDT18, NUDT19, NUDT2, NUDT21, NUDT22, NUDT3, NUDT4, NUDT4B, NUDT5,
NUDT8, NUDT9, NUF2, NUFIP1, NUMA1, NUMBL, NUP107, NUP133, NUP153, NUP155, NUP160, NUP188, NUP205, NUP210, NUP214, NUP35, NUP42, NUP54, NUP58, NUP62, NUP85, NUP88, NUP98, NUS1, NUSAP1,
NUTF2, NVL, NXF1, NXPH3, NXT2, NYAP1, NYNRIN, NYX, OAT, OAZ1, OAZ2, OAZ3, OBI1, OBSL1, OC90, OCA2, OCEL1, OCIAD1, OCIAD2, ODAD1, ODAD3, ODAD4, ODAM, ODAPH, ODC1,
ODF1, ODF2, ODR4, OGA, OGDH, OGDHL, OGFOD1, OGFOD2, OGFOD3, OGFR, OGG1, OGT, OIP5, OLA1, OLFM2, OLFM4, OLFML2B, OLFML3, OLIG2, OLMALINC, OMA1, OMD, OOSP1, OPA1, OPA3,
OPLAH, OPN1SW, OPN3, OPN5, OR10A6, OR10AG1, OR13C2, OR13J1, OR1F1, OR2AT4, OR2L2, OR2M2, OR2T10, OR4C16, OR4C45, OR4K17, OR4K5, OR4N5, OR51B5, OR51Q1, OR56A3, OR56A5, OR5B2, OR5H6, OR5P3,
OR5T3, OR6C2, OR6C3, OR6K3, OR6N1, OR7A10, OR7D4, OR7E37P, OR7G3, OR8B8, OR8D4, OR8G2P, OR9Q1, ORAI1, ORAI2, ORC1, ORC4, ORMDL1, ORMDL2, ORMDL3, OSBP, OSBPL10, OSBPL11, OSBPL2, OSBPL6,
OSBPL7, OSBPL8, OSBPL9, OSER1, OSGEPL1, OSGIN1, OSGIN2, OSM, OSMR, OSR2, OST4, OSTC, OSTM1, OTC, OTOF, OTOP2, OTOS, OTP, OTUB1, OTUB2, OTUD1, OTUD3, OTUD4, OTUD6B, OTUD7B,
OTULIN, OVCA2, OVOL1, OXA1L, OXCT1, OXNAD1, OXR1, OXSM, OXSR1, OXT, OXTR, P2RX4, P2RX6, P2RX7, P2RY1, P2RY12, P2RY13, P2RY2, P3H2, P3H3, P3H4, P4HA1, P4HB, P4HTM, PA2G4,
PA2G4P4, PAAF1, PABIR1, PABIR2, PABIR3, PABPC1, PABPC4, PABPN1L, PACC1, PACRG, PACRGL, PACS2, PACSIN1, PACSIN3, PADI3, PADI4, PAEP, PAF1, PAFAH1B2, PAFAH2, PAICS, PAIP1, PAIP2, PAK1, PAK1IP1,
PAK6, PALB2, PALD1, PAM, PAN2, PANK2, PANK3, PANK4, PANX1, PAPLN, PAPOLA, PAPPA, PAQR3, PAQR4, PARD6A, PARD6B, PARK7, PARL, PARM1, PARN, PARP1, PARP10, PARP12, PARP16, PARP2,
PARP3, PARP4, PARP6, PARP8, PARP9, PARS2, PASD1, PATE2, PATL1, PAX3, PAX6, PAX6-AS1, PAX9, PAXBP1, PAXBP1-AS1, PAXIP1, PAXX, PBDC1, PBK, PBLD, PBRM1, PBXIP1, PC, PCBD2, PCBP1,
PCBP1-AS1, PCBP2, PCBP4, PCCA, PCDH1, PCDH12, PCDH17, PCDH18, PCDH7, PCDH8, PCDHB1, PCDHB15, PCDHB6, PCDHB8, PCDHGA10, PCDHGA3, PCDHGA4, PCDHGC5, PCED1A, PCED1B, PCF11, PCGF1, PCGF2, PCGF3, PCGF5,
PCGF6, PCID2, PCIF1, PCK1, PCLAF, PCLO, PCM1, PCMT1, PCNA, PCNA-AS1, PCNP, PCNT, PCNX2, PCNX3, PCNX4, PCOLCE, PCOLCE2, PCOTH, PCSK1, PCSK2, PCSK5, PCSK7, PCSK9, PCYOX1, PCYT1A,
PCYT2, PDAP1, PDCD1, PDCD10, PDCD11, PDCD1LG2, PDCD2, PDCD4, PDCD5, PDCD6, PDCD6IP, PDCD7, PDCL, PDCL3, PDE11A, PDE12, PDE1B, PDE3B, PDE4A, PDE4B, PDE4DIP, PDE7A, PDE7B, PDE8A, PDE8B,
PDF, PDGFA, PDGFRA, PDGFRL, PDHB, PDIA3, PDIA4, PDIA5, PDIK1L, PDK1, PDLIM2, PDLIM3, PDLIM4, PDLIM5, PDLIM7, PDPK1, PDPN, PDPR, PDRG1, PDS5A, PDS5B, PDSS2, PDX1, PDXDC1, PDXK,
PDZD11, PDZD7, PDZD8, PDZK1, PEA15, PEAK1, PEAR1, PEBP1, PECAM1, PECR, PEDS1, PEDS1-UBE2V1, PEF1, PELI1, PELI2, PELI3, PELP1, PEMT, PENK, PER1, PER2, PER3, PERP, PET100, PET117,
PEX1, PEX10, PEX11B, PEX11G, PEX12, PEX13, PEX14, PEX19, PEX3, PEX5, PEX6, PEX7, PFAS, PFDN1, PFDN4, PFKFB2, PFKFB3, PFKFB4, PFKM, PFN1, PGAM1, PGAM5, PGAP1, PGAP2, PGAP3,
PGAP4, PGAP6, PGBD4, PGD, PGGHG, PGK1, PGK2, PGLS, PGLYRP1, PGM2L1, PGM3, PGP, PGPEP1, PGRMC2, PGS1, PHACTR2, PHAX, PHB1, PHB2, PHC1, PHC2, PHC3, PHF1, PHF10, PHF11,
PHF12, PHF13, PHF14, PHF19, PHF20, PHF21A, PHF23, PHF24, PHF5A, PHF6, PHF7, PHF8, PHIP, PHKB, PHLDA1, PHLDA2, PHLDB1, PHLPP1, PHOSPHO1, PHOSPHO2, PHOSPHO2-KLHL23, PHPT1, PHTF1, PHTF2, PHYH,
PHYHIPL, PHYKPL, PI16, PI4K2B, PI4KA, PI4KB, PIAS1, PIAS2, PIAS3, PIAS4, PIBF1, PICALM, PIERCE1, PIEZO1, PIGB, PIGC, PIGF, PIGG, PIGH, PIGK, PIGM, PIGN, PIGO, PIGU, PIGV,
PIGW, PIGY, PIGZ, PIK3C2A, PIK3C3, PIK3CA, PIK3CG, PIK3IP1, PIK3R2, PIK3R3, PIK3R6, PILRB, PIM1, PIM3, PIN4, PINK1, PINX1, PIP4K2B, PIP4P1, PIP4P2, PIP5K1A, PIP5K1C, PIP5KL1, PIPOX, PIR,
PIR-FIGF, PISD, PITHD1, PITPNA, PITPNB, PITPNM1, PITX1, PITX2, PIWIL2, PJA2, PJVK, PKD1L1, PKD1L3, PKD2L2, PKDCC, PKHD1, PKIA, PKIB, PKIG, PKM, PKMYT1, PKN1, PKN2, PKN3, PKNOX1,
PKNOX2, PKP2, PKP3, PKP4, PLA1A, PLA2G12A, PLA2G12B, PLA2G15, PLA2G2A, PLA2G2E, PLA2G4C, PLA2G4F, PLA2G6, PLA2G7, PLAA, PLAAT3, PLAC8L1, PLAG1, PLAGL1, PLAGL2, PLAT, PLAU, PLAUR, PLBD2, PLCB3,
PLCB4, PLCD1, PLCD3, PLCE1, PLCG1, PLD1, PLD3, PLD4, PLD6, PLEC, PLEK, PLEKHA1, PLEKHA2, PLEKHA3, PLEKHA7, PLEKHA8, PLEKHA8P1, PLEKHB1, PLEKHB2, PLEKHF2, PLEKHG2, PLEKHG4, PLEKHG5, PLEKHH1, PLEKHH2,
PLEKHH3, PLEKHJ1, PLEKHM1, PLEKHM3, PLEKHN1, PLEKHO1, PLEKHO2, PLIN1, PLIN2, PLIN3, PLK1, PLK2, PLK3, PLK4, PLOD2, PLOD3, PLPBP, PLPP1, PLPP2, PLPP3, PLPP6, PLPP7, PLPPR4, PLRG1, PLS1,
PLS3, PLSCR1, PLSCR2, PLTP, PLXDC1, PLXNA2, PLXNB3, PMAIP1, PMCH, PMEPA1, PMF1, PMF1-BGLAP, PMFBP1, PML, PMPCA, PMPCB, PMS1, PMS2, PMS2P1, PMS2P3, PMS2P4, PMVK, PNCK, PNISR, PNKD,
PNLIPRP3, PNMA2, PNMT, PNN, PNO1, PNOC, PNPLA2, PNPLA3, PNPLA4, PNPLA5, PNPLA6, PNPLA7, PNPLA8, PNPO, PNRC1, PNRC2, POC1A, POC1B, POC1B-GALNT4, PODXL, POFUT1, POFUT3, POGK, POGLUT1, POGLUT2,
POGLUT3, POGZ, POLA1, POLA2, POLB, POLD2, POLD3, POLD4, POLDIP2, POLDIP3, POLE, POLE3, POLE4, POLG, POLH, POLI, POLK, POLL, POLM, POLR1A, POLR1B, POLR1D, POLR1F, POLR1G, POLR1H,
POLR1HASP, POLR2A, POLR2B, POLR2D, POLR2H, POLR2I, POLR2J3, POLR2J4, POLR2K, POLR2L, POLR2M, POLR3A, POLR3B, POLR3C, POLR3D, POLR3E, POLR3F, POLR3G, POLR3GL, POLR3H, POM121, POM121L2, POMK, POMT1, POMT2,
PON2, PON3, POP1, POP4, POP5, POP7, POR, POT1, POU2AF1, POU2F1, POU2F2, POU2F3, POU3F1, POU3F3, POU4F1, PPA1, PPA2, PPAN, PPAN-P2RY11, PPARD, PPARGC1A, PPAT, PPBPP2, PPCDC, PPCS,
PPDPF, PPFIA3, PPFIA4, PPFIBP1, PPHLN1, PPIA, PPIB, PPID, PPIF, PPIG, PPIH, PPIL1, PPIL2, PPIL3, PPIL4, PPIL6, PPIP5K2, PPM1A, PPM1B, PPM1D, PPM1F, PPM1G, PPM1H, PPM1K, PPM1L,
PPM1M, PPME1, PPOX, PPP1CA, PPP1CB, PPP1CC, PPP1R10, PPP1R11, PPP1R12A, PPP1R12B, PPP1R12C, PPP1R13L, PPP1R14A, PPP1R14B, PPP1R15A, PPP1R15B, PPP1R16B, PPP1R2, PPP1R21, PPP1R27, PPP1R2C, PPP1R35, PPP1R37, PPP1R3B, PPP1R3C,
PPP1R3D, PPP1R3E, PPP1R8, PPP1R9B, PPP2CA, PPP2CB, PPP2R1A, PPP2R1B, PPP2R2A, PPP2R2D, PPP2R3A, PPP2R3B, PPP2R3C, PPP2R5A, PPP2R5B, PPP3CB, PPP3CC, PPP3R1, PPP4C, PPP4R1, PPP4R1L, PPP4R2, PPP4R3A, PPP4R3B, PPP6C,
PPP6R1, PPP6R3, PPRC1, PPT1, PPTC7, PPWD1, PPY2P, PRAF2, PRAM1, PRAME, PRC1, PRCC, PRCD, PRCP, PRDM1, PRDM10, PRDM10-DT, PRDM15, PRDM4, PRDM8, PRDX1, PRDX2, PRDX5, PRDX6, PREB,
PRECSIT, PRELID2, PREPL, PREX1, PRICKLE1, PRICKLE2, PRICKLE3, PRICKLE4, PRIM1, PRIMPOL, PRKAA1, PRKAB1, PRKAB2, PRKACA, PRKAG1, PRKAG2, PRKAG3, PRKAR1A, PRKAR1B, PRKCB, PRKCD, PRKCE, PRKCG, PRKCI, PRKCQ,
PRKCSH, PRKCZ, PRKD2, PRKDC, PRKN, PRKRA, PRKRIP1, PRKX, PRLHR, PRLR, PRM1, PRMT2IP, PRMT3, PRMT5, PRMT6, PRMT9, PRNP, PROCA1, PROKR1, PROP1, PRORP, PRORSD1P, PROS1, PROSER1, PROSER2,
PRP4K, PRPF19, PRPF3, PRPF31, PRPF38A, PRPF38B, PRPF4, PRPF40A, PRPF40B, PRPF6, PRPF8, PRPS1, PRPSAP1, PRPSAP2, PRR11, PRR14, PRR14L, PRR5L, PRRC2C, PRRG2, PRRG4, PRRT1, PRRT3, PRRT4, PRSS12,
PRSS21, PRSS27, PRSS35, PRSS36, PRSS41, PRSS42P, PRSS50, PRUNE1, PRXL2A, PRXL2B, PSAP, PSAT1, PSCA, PSD3, PSD4, PSEN1, PSENEN, PSMA1, PSMA2, PSMA3, PSMA3-AS1, PSMA4, PSMA5, PSMA7, PSMA8,
PSMB1, PSMB10, PSMB2, PSMB3, PSMB4, PSMB5, PSMB7, PSMB8, PSMC3, PSMC4, PSMC5, PSMD1, PSMD10, PSMD11, PSMD12, PSMD13, PSMD14, PSMD2, PSMD3, PSMD4, PSMD5, PSMD6, PSMD7, PSMD8, PSMD9,
PSME1, PSME3, PSME3IP1, PSME4, PSMG1, PSMG2, PSMG3, PSMG4, PSORS1C2, PSPH, PSTK, PSTPIP1, PSTPIP2, PTBP1, PTBP3, PTCD1, PTCD2, PTCD3, PTCH1, PTDSS1, PTDSS2, PTEN, PTGER3, PTGES2, PTGES3,
PTGIS, PTGR1, PTGR2, PTH2, PTK2, PTK7, PTMA, PTMS, PTN, PTOV1, PTP4A1, PTP4A2, PTPA, PTPDC1, PTPMT1, PTPN1, PTPN11, PTPN12, PTPN14, PTPN18, PTPN21, PTPN22, PTPN23, PTPN4, PTPN5,
PTPN9, PTPRB, PTPRC, PTPRCAP, PTPRG, PTPRH, PTPRJ, PTPRK, PTPRN, PTPRO, PTPRS, PTPRU, PTRH1, PTRH2, PTRHD1, PTTG1, PTX3, PUM1, PUM2, PUM3, PURA, PURB, PURG, PUS1, PUS10,
PUS3, PUS7L, PUSL1, PVALB, PVR, PWP1, PWP2, PXK, PXMP2, PXMP4, PXN, PXT1, PXYLP1, PYCR1, PYCR2, PYCR3, PYDC1, PYGB, PYGM, PYGO2, PYM1, PYROXD1, PYY, QDPR, QPCT,
QPRT, QRFPR, QRSL1, QSER1, QSOX1, QTGAL, QTMAN, QTRT1, R3HCC1, R3HCC1L, R3HDM1, RAB10, RAB11A, RAB11B, RAB11FIP1, RAB11FIP3, RAB12, RAB13, RAB14, RAB17, RAB18, RAB1A, RAB21, RAB22A, RAB25,
RAB27A, RAB2A, RAB2B, RAB30, RAB31, RAB34, RAB35, RAB36, RAB38, RAB39A, RAB39B, RAB3A, RAB3B, RAB3C, RAB3GAP2, RAB3IL1, RAB40C, RAB44, RAB4A, RAB4B, RAB4B-EGLN2, RAB5A, RAB5B, RAB5C, RAB5IF,
RAB6A, RAB7A, RAB8A, RAB9A, RABAC1, RABGAP1, RABGAP1L, RABGEF1, RABGGTA, RABGGTB, RABIF, RABL2B, RABL6, RAC1, RAC2, RAC3, RACGAP1, RAD1, RAD17, RAD18, RAD21L1, RAD23A, RAD23B, RAD50, RAD51,
RAD51AP1, RAD51AP2, RAD51B, RAD51C, RAD51D, RAD51L3-RFFL, RAD52, RAD54B, RAD9A, RAD9B, RADIL, RAE1, RAET1K, RAET1L, RAF1, RAI1, RAI2, RALA, RALB, RALBP1, RALGAPA1, RALGAPA2, RALGAPB, RALGDS, RALGPS2,
RAN, RANBP1, RANBP10, RANBP2, RANBP3, RANBP3L, RANBP6, RANBP9, RANGAP1, RAP1B, RAP1GDS1, RAP2A, RAP2B, RAP2C, RAPGEF1, RAPGEF3, RAPGEF6, RASAL1, RASAL2, RASGEF1A, RASGRF1, RASGRF2, RASGRP2, RASGRP3, RASIP1,
RASL10A, RASL11A, RASL11B, RASSF10, RASSF2, RASSF3, RASSF4, RASSF7, RAVER1, RAVER2, RB1CC1, RBAK, RBAK-RBAKDN, RBBP4, RBBP5, RBBP6, RBBP7, RBBP8NL, RBCK1, RBKS, RBL1, RBL2, RBM10, RBM12, RBM14,
RBM14-RBM4, RBM15, RBM15B, RBM17, RBM18, RBM19, RBM22, RBM23, RBM24, RBM25, RBM26, RBM27, RBM28, RBM3, RBM38, RBM39, RBM41, RBM42, RBM43, RBM47, RBM48, RBM6, RBM7, RBM8A, RBMS1,
RBMS3, RBMX, RBMX2, RBMXL1, RBP1, RBP4, RBP5, RBPJ, RBPMS, RBSN, RC3H1, RC3H2, RCAN1, RCC1, RCC1L, RCC2, RCCD1, RCE1, RCHY1, RCL1, RCN1, RCOR2, RCOR3, RCSD1, RCVRN,
RDH10, RDH11, RDH12, RDH13, RDH16, RDM1, RDX, REC8, RECQL, RECQL4, RECQL5, REEP3, REEP6, REL, RELA, RELB, RELCH, RELT, REM2, REPIN1, REPS1, RER1, RERE, RESF1, RETREG2,
RETSAT, REV1, REV3L, REX1BD, REXO1, REXO2, REXO4, RFC1, RFC2, RFC3, RFESD, RFK, RFNG, RFT1, RFTN2, RFWD3, RFX1, RFX2, RFX3, RFX4, RFX5, RFX6, RFX7, RFXANK, RFXAP,
RGCC, RGL2, RGL3, RGMB, RGPD4, RGS10, RGS13, RGS2, RGS5, RGS6, RGS7BP, RGS9, RHAG, RHBDD1, RHBDD2, RHBDD3, RHBDF1, RHBDF2, RHCG, RHEB, RHEBL1, RHNO1, RHOA, RHOB, RHOBTB2,
RHOBTB3, RHOC, RHOD, RHOF, RHOG, RHOJ, RHOQ, RHOT1, RHOT2, RHPN1, RHPN1-AS1, RIC1, RIC8A, RIC8B, RICTOR, RIDA, RIF1, RILP, RIMKLB, RIMOC1, RIMS3, RIN1, RIN2, RIN3, RING1,
RIOK1, RIOK2, RIOX1, RIPK2, RIPOR1, RIPOR2, RIPOR3, RIT1, RITA1, RLBP1, RLF, RLIG1, RLIM, RMC1, RMDN3, RMND1, RMND5B, RMP64, RMRP, RNASE4, RNASE7, RNASE9, RNASEH1, RNASEH2A, RNASEH2C,
RNASEL, RND1, RND2, RNF10, RNF103, RNF11, RNF113A, RNF114, RNF115, RNF121, RNF123, RNF126, RNF13, RNF130, RNF133, RNF138, RNF138P1, RNF139, RNF141, RNF144B, RNF146, RNF148, RNF149, RNF150, RNF151,
RNF157, RNF166, RNF167, RNF168, RNF170, RNF182, RNF183, RNF187, RNF19A, RNF19B, RNF207, RNF213, RNF214, RNF215, RNF216, RNF216P1, RNF217, RNF224, RNF26, RNF34, RNF38, RNF39, RNF40, RNF41, RNF43,
RNF44, RNF6, RNF7, RNF8, RNFT2, RNGTT, RNH1, RNMT, RNPC3, RNPS1, RNU11, RNU12, RNU4ATAC, RNU5F-1, RNU6ATAC, RNY4, RO60, ROCK1P1, ROCK2, ROGDI, ROM1, ROPN1L, ROR2, RORA, RORB,
RP2, RP9, RP9P, RPA1, RPA2, RPA3, RPAIN, RPAP1, RPAP2, RPAP3, RPF1, RPF2, RPGR, RPH3A, RPIA, RPL10, RPL10L, RPL11, RPL12, RPL13, RPL13A, RPL13AP5, RPL14, RPL15, RPL18,
RPL18A, RPL21, RPL21P28, RPL22, RPL22L1, RPL23, RPL23A, RPL23AP53, RPL23AP64, RPL24, RPL26, RPL26L1, RPL27, RPL27A, RPL29, RPL3, RPL31, RPL32, RPL32P3, RPL34, RPL35, RPL35A, RPL36, RPL36A, RPL36A-HNRNPH2,
RPL37, RPL37A, RPL38, RPL39L, RPL4, RPL41, RPL5, RPL6, RPL7, RPL8, RPL9, RPLP0, RPLP1, RPLP2, RPN2, RPP14, RPP25, RPP30, RPP38, RPP38-DT, RPP40, RPPH1, RPRD1A, RPRD1B, RPRD2,
RPRM, RPS11, RPS12, RPS13, RPS14, RPS15, RPS15A, RPS16, RPS19, RPS2, RPS20, RPS21, RPS23, RPS24, RPS25, RPS26, RPS27, RPS27A, RPS27L, RPS28, RPS29, RPS3, RPS3A, RPS4X, RPS5,
RPS6KA1, RPS6KA3, RPS6KA4, RPS6KA5, RPS6KB1, RPS6KB2, RPS6KC1, RPS6KL1, RPS7, RPS8, RPS9, RPSA, RPUSD1, RPUSD2, RPUSD3, RPUSD4, RRAD, RRAGA, RRAGC, RRAS, RRBP1, RRM1, RRM2, RRM2B, RRN3,
RRN3P1, RRN3P3, RRP1, RRP12, RRP15, RRP1B, RRP8, RRP9, RRS1, RSBN1, RSBN1L, RSF1, RSKR, RSL1D1, RSL24D1, RSPH3, RSPO2, RSPRY1, RSRC1, RSRC2, RSRP1, RTBDN, RTCB, RTEL1, RTEL1-TNFRSF6B,
RTF1, RTF2, RTKN2, RTL10, RTL6, RTL8A, RTN3, RTN4, RTN4IP1, RTN4R, RTTN, RUBCN, RUBCNL, RUFY1, RUFY2, RUFY3, RUMY2, RUMY4, RUNDC3A, RUNX1, RUNX1T1, RUNX3, RUSC1, RUSC1-AS1, RUSC2,
RUSF1, RUVBL1, RUVBL2, RWDD1, RWDD2A, RWDD2B, RWDD3, RXRA, RXYLT1, RYBP, RYK, RYR2, RYR3, S100A1, S100A10, S100A11, S100A13, S100A2, S100A3, S100A5, S100P, S100PBP, S100Z, S1PR1, S1PR2,
S1PR4, SAA3P, SAA4, SAAL1, SACK1A, SACK1D, SACK1E, SACK1G, SACK1H, SACM1L, SAFB, SAFB2, SAG, SAGE1, SALL4, SAMD1, SAMD10, SAMD11, SAMD13, SAMD4A, SAMD4B, SAMD9, SAMD9L, SAMM50, SAMSN1,
SAMTOR, SAP130, SAP30, SAP30BP, SAPCD2, SAR1A, SAR1B, SARAF, SARM1, SARNP, SARS1, SART3, SASH1, SASS6, SAT1, SAT2, SATB1, SAV1, SAXO2, SAXO6, SAYSD1, SBDS, SBDSP1, SBF2, SBK2,
SBK3, SBNO2, SC5D, SCAF1, SCAF11, SCAMP1, SCAMP2, SCAMP4, SCAMP5, SCAND1, SCAND3, SCARB1, SCARB2, SCARF1, SCARNA13, SCARNA16, SCARNA17, SCARNA2, SCARNA27, SCCPDH, SCFD1, SCFD2, SCG2, SCG3, SCG5,
SCGB1C1, SCHIP1, SCLT1, SCLY, SCMH1, SCN10A, SCN1B, SCN2B, SCN3B, SCN4A, SCN8A, SCN9A, SCNM1, SCNN1A, SCNN1D, SCNN1G, SCO2, SCOC, SCP2D1, SCPEP1, SCRIB, SCRN1, SCRN2, SCRT1, SCT,
SCYL2, SCYL3, SDAD1, SDC2, SDC4, SDCBP, SDCCAG8, SDE2, SDF2, SDF4, SDHA, SDHAF1, SDHAF2, SDHAF3, SDHAP1, SDHAP2, SDHB, SDHC, SDHD, SDK1, SDR39U1, SDS, SDSL, SEC11C, SEC13,
SEC14L1, SEC16A, SEC16B, SEC22B, SEC22C, SEC23A, SEC23B, SEC24A, SEC24B, SEC24B-AS1, SEC24D, SEC61A1, SEC61B, SEC61G, SEC62, SECISBP2, SECISBP2L, SEH1L, SEL1L, SEL1L3, SELENOF, SELENOH, SELENOI, SELENON, SELENOP,
SELENOS, SELENOT, SELENOV, SEM1, SEMA3C, SEMA4B, SEMA4C, SEMA4D, SEMA5A, SEMA5B, SEMA6A, SEMA6B, SEMA7A, SENP1, SENP2, SENP7, SEPHS1, SEPHS2, SEPTIN1, SEPTIN11, SEPTIN2, SEPTIN3, SEPTIN7, SEPTIN7P2, SEPTIN7P9,
SEPTIN8, SEPTIN9, SERBP1, SERF2-C15ORF63, SERGEF, SERINC1, SERINC3, SERINC5, SERP1, SERPINA11, SERPINA3, SERPINA6, SERPINB1, SERPINB8, SERPINB9, SERPINF1, SERPING1, SERPINH1, SERPINI1, SERTAD1, SERTAD2, SERTAD3, SERTAD4, SERTAD4-AS1, SESN2,
SESN3, SESTD1, SETD1A, SETD1B, SETD2, SETD3, SETD4, SETD5, SETD6, SETD7, SETDB1, SETMAR, SETX, SEZ6L2, SF1, SF3A2, SF3A3, SF3B1, SF3B2, SF3B3, SF3B4, SF3B5, SF3B6, SFN, SFPQ,
SFR1, SFRP1, SFRP2, SFRP4, SFSWAP, SFT2D1, SFT2D2, SFT2D3, SFTA1P, SFTPA2, SFXN2, SFXN3, SFXN4, SGF29, SGK1, SGK2, SGK3, SGMS1, SGMS2, SGO1, SGPL1, SGPP1, SGSM2, SGTA, SH2B1,
SH2B3, SH2D1B, SH2D2A, SH2D3A, SH2D3C, SH2D4B, SH2D5, SH3BGR, SH3BGRL3, SH3BP2, SH3BP5, SH3BP5L, SH3D19, SH3GL1, SH3GLB2, SH3PXD2B, SH3RF1, SH3RF2, SH3RF3, SH3TC2, SH3YL1, SHARPIN, SHB, SHC1, SHC3

Link: http://www.ncbi.nlm.nih.gov/gene/3725
